Disease: foveal hypoplasia 1
Species: Rattus norvegicus
Database: Rat Genome Database disease ontology annotations
Description: A retinal disease characterized by foveal hypoplasia with decreased visual acuity, nystagmus and lack of aniridia that has material basis in heterozygous mutation in the PAX6 gene on chromosome 11p13.
Identifier: DOID:0070530
Synonyms: FOVEAL HYPOPLASIA 1 WITH OR WITHOUT ANTERIOR SEGMENT ANOMALIES; foveal hypoplasia 1 with or without anterior segment anomalies and/or cataract; Foveal Hypoplasia and Presenile Cataract Syndrome; Foveal hypoplasia, congenital nystagmus, corneal pannus, and presenile cataracts; foveal hypoplasia, presenile cataract; foveal hypoplasia with or without anterior segment anomalies
Parent terms: is a autosomal dominant disease; is a syndrome; is a corneal dystrophy; is a retinal disease; is a cataract; is a Foveal Hypoplasia
Evidence codes: ISO sequence orthology

Genes annotated directly (1):
- Pax6 (paired box 6): ISO from CTD; ISO from OMIM; ISO from ClinVar PMID:10234503
